Relations of Saccharomyces cerevisiae CNA1 in curated interaction databases, through Pathway Commons

CNA1 interacts with ADA2 (IntAct) [PMID 21734642]; CMD1 (IntAct/BioGRID) [PMID 10373463, 11805837, 16429126, 16554755, 20489023, 22280008]; MSL1 (BioGRID) [PMID 9207794]; RCN1 (IntAct/BioGRID) [PMID 19285944, 20489023]; ROD1 (BioGRID) [PMID 24820415]; SGF29 (IntAct/BioGRID) [PMID 21734642]; SLU7 (BioGRID) [PMID 11290703]; SSA1 (IntAct) [PMID 19536198]; TAF12 (IntAct/BioGRID) [PMID 21734642]; TAF5 (IntAct/BioGRID) [PMID 21734642]; TAF6 (IntAct/BioGRID) [PMID 21734642].